microRNA set: AGCCCGG
Species: Homo sapiens
Database: miEAA, miRBase Seed family mature

microRNAs (1):
- hsa-miR-3940-3p
